Transcription factor: ceh-24 (Homeobox protein ceh-24) (part 1 of 2)
Species: Caenorhabditis elegans
Database: TF2DNA, genes with a predicted binding site upstream

Predicted targets (6719):
21ur-10290 21ur-12508 21ur-14945 21ur-15312 21ur-15405 21ur-15455 21ur-15540 21ur-15639 21ur-2108 aagr-2 aagr-3 aagr-4 aaim-1 aakg-2 aakg-4 aakg-5 aass-1 aat-1 aat-3 abcf-2 abf-2 abf-4 abf-6 abhd-12 abhd-3.1
abi-1 abt-1 abt-5 abts-1 abts-3 abts-4 abu-10 abu-11 abu-12 abu-3 abu-4 abu-5 abu-8 AC3.5 acaa-2 acbp-6 acdh-13 acdh-2 acdh-4 acdh-5 acdh-6 acdh-9 ace-2 acer-1 acl-1
acl-14 acl-3 acl-6 acl-7 acl-9 acly-1 aco-1 aco-2 acox-1.1 acox-1.2 acox-1.3 acox-1.4 acox-1.6 acox-3 acp-3 acp-6 acr-10 acr-12 acr-15 acr-3 acr-6 acr-7 acr-8 acr-9 acs-1
acs-13 acs-14 acs-16 acs-19 acs-21 acs-25 acs-4 acs-5 acs-6 act-4 act-5 actl-1 acy-3 adal-1 adbp-1 adm-2 ads-1 adsl-1 adt-2 adt-3 aex-3 aex-4 aff-1 age-1 agl-1
agt-2 agxt-1 AH10.3 AH6.3 AH9.1 aho-3 ain-2 aipr-1 aka-1 akap-1 akap-17A akt-2 alg-1 alg-2 alg-3 alg-4 alg-5 algn-8 alh-11 alh-12 alh-2 alh-3 alh-6 alr-1 alx-1
aly-3 aman-1 amt-4 amx-1 anc-1 anmt-2 anoh-1 ant-1.1 aos-1 apc-10 apc-17 aph-1 apl-1 app-1 apr-1 aps-1 apt-9 aptf-1 apy-1 aqp-11 aqp-3 aqp-5 aqp-7 arc-1 arcp-1
ard-1 arle-14 arrd-1 arrd-13 arrd-16 arrd-18 arrd-22 arrd-24 arrd-27 art-1 arx-5 asb-1 asd-2 asic-1 asm-2 asp-16 asp-18 asp-19 asp-3 asp-4 asp-6 asp-9 asps-1 ate-1 atf-7
atf-8 atg-13 atg-2 athp-3 attf-4 avr-15 axl-1 B0001.5 B0001.8 B0024.18 B0024.4 B0034.5 B0034.7 B0035.13 B0041.8 B0205.1 B0205.5 B0212.3 B0218.5 B0222.11 B0228.6 B0238.13 B0238.9 B0244.4 B0250.7
B0250.8 B0252.3 B0261.8 B0261.9 B0272.4 B0273.1 B0280.17 B0280.2 B0280.7 B0280.9 B0281.1 B0281.4 B0281.6 B0284.3 B0285.6 B0286.1 B0302.2 B0302.5 B0303.14 B0303.16 B0334.10 B0334.20 B0348.2 B0361.3 B0365.9
B0379.1 B0379.6 B0379.7 B0391.3 B0393.5 B0393.9 B0403.3 B0416.10 B0416.2 B0416.4 B0416.7 B0454.26 B0495.5 B0495.9 B0496.6 B0507.15 B0507.2 B0507.4 B0507.5 B0507.7 B0511.17 B0524.6 B0545.4 B0546.5 B0554.1
B0554.2 B0563.1 B0563.6 B0563.8 B0563.9 bag-1 bah-1 BAH-4 bam-2 bas-1 bath-1 bath-10 bath-19 bath-2 bath-24 bath-28 bath-29 bath-37 bath-40 bath-44 bath-46 bath-5 baz-2 bcas-2 bcf-1
bckd-1A bcmo-2 BE10.1 BE10.3 bed-1 bed-2 bed-3 best-1 best-10 best-11 best-12 best-14 best-20 best-21 best-22 best-25 best-4 best-9 bgnt-1.2 bgnt-1.3 bgnt-1.5 bgnt-1.6 bli-5 blos-1 blos-7
bmk-1 bmy-1 bop-1 bpl-1 bra-1 bra-2 brap-2 brd-1 bre-1 bre-3 btb-12 btb-13 btb-18 btb-19 btb-21 btb-4 btb-8 bub-3 bug-1 bus-1 bus-24 bus-8 C01A2.6 C01A2.9 C01B10.3
C01B4.8 C01B7.5 C01B7.7 C01B9.1 C01F1.5 C01G10.1 C01G10.15 C01G10.18 C01G10.6 C01G12.16 C01G12.3 C01G12.9 C02B8.12 C02D5.2 C02D5.4 C02E7.7 C02E7.8 C02F12.8 C02F4.4 C02F5.12 C02F5.3 C02F5.5 C02H6.1 C03B1.1 C03B1.10
C03B1.14 C03B1.3 C03B1.6 C03B1.9 C03B8.2 C03C10.2 C03C10.5 C03C10.9 C03F11.4 C03G6.6 C03H5.5 C04A2.15 C04C3.14 C04E12.5 C04E12.6 C04E6.8 C04E7.5 C04F12.12 C04F12.6 C04F12.7 C04F5.2 C04F5.9 C04F6.7 C04G2.10 C04G2.5
C04G6.11 C04G6.2 C04H5.7 C05A2.4 C05B5.12 C05B5.17 C05B5.2 C05C10.3 C05C12.5 C05C8.5 C05C9.1 C05C9.2 C05C9.3 C05D11.5 C05D12.1 C05D12.2 C05D12.5 C05D2.8 C05D9.4 C05E11.6 C05E4.7 C06A12.3 C06A5.10 C06A5.12 C06A5.8
C06A6.2 C06A6.7 C06B3.1 C06B8.11 C06C3.12 C06C6.8 C06C6.9 C06E2.1 C06E2.5 C06E2.9 C06E4.6 C06E7.2 C06E8.5 C06G3.3 C06H5.11 C06H5.12 C06H5.14 C06H5.8 C07A4.3 C07A9.13 C07A9.5 C07A9.9 C07E3.8 C07G1.6 C07H6.2
C07H6.9 C08B11.9 C08B6.11 C08B6.6 C08B6.8 C08E8.10 C08E8.2 C08E8.5 C08E8.6 C08F1.8 C08F11.10 C08F11.2 C08F11.3 C08F8.13 C08F8.6 C08F8.9 C08G5.3 C08G9.1 C08G9.2 C08H9.15 C08H9.16 C09B8.3 C09B8.4 C09B9.7 C09B9.85
C09D4.1 C09D4.6 C09E7.10 C09E7.6 C09E7.8 C09F12.2 C09F12.3 C09F9.1 C09G1.4 C09H5.1 C10A4.10 C10A4.13 C10A4.2 C10A4.4 C10A4.6 C10C5.3 C10C6.13 C10G11.1 C10G11.8 C10G8.8 C11D2.4 C11D2.7 C11E4.6 C11G10.2 C11H1.5
C12D12.4 C12D5.4 C12D5.9 C13A2.12 C13A2.9 C13B9.2 C13C4.6 C13C4.8 C13E3.1 C13F10.7 C13G3.1 C14A11.2 C14A11.6 C14A11.9 C14A4.7 C14A6.8 C14B4.2 C14B9.10 C14C11.1 C14C11.2 C14C11.4 C14C6.2 C14C6.3 C14C6.5 C15A11.7
C15B12.1 C15B12.2 C15B12.4 C15B12.9 C15C8.4 C15C8.7 C15C8.8 C15F1.2 C15F1.5 C15H11.11 C15H7.3 C15H9.11 C15H9.2 C16A11.10 C16A11.3 C16A11.4 C16A3.6 C16B8.2 C16C2.4 C16C8.11 C16C8.14 C16D6.1 C16D9.8 C17B7.4 C17C3.24
C17C3.9 C17D12.9 C17E7.13 C17E7.9 C17F3.1 C17F4.7 C17G1.2 C17G10.3 C17G10.6 C17H1.2 C17H11.5 C17H12.11 C17H12.12 C17H12.2 C17H12.3 C18A11.4 C18A3.11 C18A3.7 C18B10.6 C18B2.4 C18D1.2 C18D11.10 C18D4.3 C18E9.9 C18H7.12
C18H7.4 C18H9.1 C18H9.5 C18H9.6 C23H5.15 C24A11.2 C24A3.1 C24A3.4 C24A3.9 C24B5.4 C24F3.2 C24H10.2 C24H10.4 C24H11.1 C24H11.2 C25A11.10 C25A11.2 C25A8.1 C25A8.5 C25E10.12 C25E10.13 C25E10.16 C25F9.10 C25F9.12 C25F9.14
C25F9.15 C25F9.5 C25F9.6 C25F9.8 C25G4.2 C25H3.14 C25H3.16 C25H3.17 C25H3.7 C26B2.2 C26B9.3 C26D10.4 C26D10.7 C26E1.1 C27A2.8 C27A7.3 C27A7.5 C27A7.9 C27B7.7 C27B7.9 C27C12.1 C27C12.3 C27C12.4 C27D6.3 C27D8.4
C27D9.1 C27F2.4 C27H2.2 C27H5.6 C27H6.8 C28A5.1 C28A5.2 C28C12.11 C28D4.10 C28D4.4 C28D4.5 C28D4.8 C28G1.2 C28H8.5 C29A12.22 C29F3.7 C29F4.3 C29F7.1 C29F7.3 C29F9.12 C29F9.2 C29F9.8 C29F9.9 C29G2.1 C29H12.6
C30A5.16 C30E1.3 C30E1.7 C30F12.2 C30F12.4 C30F12.5 C30F2.2 C30G12.1 C30G12.2 C30G12.4 C30G12.6 C30G4.4 C30G7.4 C30H6.12 C30H6.9 C31B8.12 C31B8.16 C31B8.9 C31C9.6 C31E10.1 C31E10.4 C31E10.5 C31G12.4 C31H1.2 C31H2.4
C31H5.4 C31H5.5 C32A9.1 C32B5.13 C32B5.15 C32B5.6 C32D5.12 C32D5.4 C32D5.7 C32E8.4 C32F10.8 C32H11.4 C33A12.3 C33B4.2 C33B4.5 C33C12.12 C33C12.4 C33D3.3 C33D9.10 C33D9.13 C33E10.10 C33E10.5 C33E10.6 C33E10.8 C33F10.11
C33F10.12 C33F10.4 C33G8.13 C33G8.2 C33H5.16 C34B4.4 C34B7.1 C34C12.9 C34C6.10 C34C6.2 C34C6.3 C34C6.9 C34D4.10 C34D4.2 C34E10.9 C34E11.2 C34E11.7 C34E7.3 C34F11.2 C34F11.8 C34F6.5 C34G6.3 C34H4.5 C35A5.11 C35B1.2
C35B1.4 C35C5.10 C35C5.8 C35D10.10 C35D10.12 C35D10.5 C35D10.6 C35E7.10 C35E7.11 C35E7.9 C36A4.4 C36B1.13 C36B1.9 C36B7.4 C36B7.6 C36C5.12 C36C5.4 C36C9.4 C36E6.2 C36H8.1 C37A5.11 C37A5.5 C37C3.12 C37E2.3 C38C10.3
C38C5.1 C38D4.7 C38D9.2 C39B10.3 C39B10.4 C39B10.5 C39B10.7 C39B5.2 C39B5.5 C39D10.5 C39D10.7 C39E9.8 C39F7.1 C40A11.6 C40A11.7 C40A11.8 C40C9.3 C40H1.8 C40H5.2 C40H5.7 C41D11.10 C41D11.3 C41G6.12 C41G7.15 C41G7.8
C41H7.9 C42C1.12 C42C1.8 C42C1.9 C42D4.13 C42D4.18 C43E11.12 C43E11.9 C43F9.11 C43F9.4 C43F9.5 C44B11.1 C44B12.6 C44B12.9 C44B7.11 C44B7.5 C44B7.7 C44C1.6 C44C10.11 C44C10.5 C44C10.7 C44C10.9 C44H9.7 C45B11.5 C45B2.2
C45B2.6 C45E1.5 C45E5.1 C45G3.4 C45G9.10 C45G9.12 C45G9.14 C45G9.9 C45H4.13 C45H4.14 C46C11.3 C46C11.4 C46E10.9 C46F11.6 C46F4.3 C46G7.2 C46G7.5 C46H11.6 C46H3.1 C46H3.2 C46H3.3 C47B2.2 C47E12.9 C47E8.9 C47F8.1
C47F8.6 C47G2.3 C47G2.8 C48B4.11 C48B4.13 C48B4.6 C48B4.8 C48B4.9 C48B6.4 C48B6.9 C48D5.3 C49A1.1 C49A9.1 C49A9.2 C49A9.4 C49A9.5 C49A9.6 C49A9.9 C49C3.11 C49C3.20 C49C3.9 C49F5.5 C49F8.1 C49G7.1 C49G7.7
C49H3.16 C50C3.5 C50E10.2 C50E3.13 C50E3.7 C50E3.9 C50F2.2 C50F2.4 C50F2.7 C50F4.10 C50F4.9 C50F7.5 C50H2.13 C52A11.5 C52B11.5 C52E4.7 C52G5.2 C53A3.1 C53A3.3 C53A5.17 C53B4.2 C53B7.3 C53D5.5 C53D6.11 C53D6.6
C53D6.8 C54A12.3 C54C6.11 C54C6.7 C54D10.4 C54D10.9 C54D2.6 C54E10.3 C54E4.4 C54F6.17 C54F6.5 C54G4.2 C54G4.3 C54G6.2 C55A1.1 C55A1.15 C55A1.4 C55A1.6 C55A1.7 C55A6.10 C55A6.11 C55A6.12 C55A6.4 C55A6.7 C55B7.3
C55C2.4 C55C3.2 C55C3.3 C55C3.4 C55H1.1 C56C10.11 C56E6.2 C56E6.9 C56G2.4 C56G2.9 C56G7.2 caap-1 cab-1 cah-2 cah-3 cal-2 cal-3 cal-4 calu-1 cand-1 capa-1 car-1 cash-1 cat-2 cat-4
cav-1 cbn-1 cbp-1 cbpl-1 CC8.1 CC8.2 ccch-2 ccch-3 ccep-135 ccep-97 ccm-3 ccnk-1 cct-1 cct-2 cct-4 cct-6 cct-8 cdc-25.4 cdc-26 cdc-37 cdc-42 cdc-48.1 cdc-48.3 cdd-2 cdf-2
cdh-1 cdh-10 cdh-3 cdh-8 cdh-9 cdk-1 cdk-11.1 cdk-14 cdk-9 cdr-1 cdr-3 cdr-4 cec-4 cec-7 ced-2 ced-7 ced-8 ced-9 ceeh-2 ceh-16 ceh-2 ceh-21 ceh-23 ceh-28 ceh-30
ceh-31 ceh-33 ceh-37 ceh-40 ceh-41 ceh-43 ceh-44 ceh-49 ceh-5 ceh-53 ceh-54 ceh-57 ceh-58 ceh-6 ceh-76 ceh-8 ceh-84 ceh-9 ceh-91 ceh-92 cel-1 cepr-104.3 cept-2 cest-1.1 cest-13
cest-15 cest-2.1 cest-2.3 cest-27 cest-28 cest-30 cest-35.2 cest-4 cest-5.1 cest-6 cest-7 cex-1 cex-2 cey-1 cey-3 cfim-2 cfz-2 cgef-1 cgp-1 cha-1 chch-3 chdh-1 che-13 che-2 che-3
chil-1 chil-25 chil-27 chil-3 chil-5 chil-7 chil-9 cho-1 chpf-1 chpf-2 chs-2 chst-1 chts-1 cil-7 cip-2A cir-1 cisd-1 cit-1.2 cka-1 ckb-1 ckb-2 ckc-1 ckr-1 cks-1 cky-1
cla-1 clc-1 clc-11 clc-14 clc-17 clc-20 clc-30 clc-32 clc-5 clec-100 clec-102 clec-104 clec-105 clec-106 clec-107 clec-108 clec-110 clec-113 clec-116 clec-12 clec-120 clec-123 clec-126 clec-134 clec-135
clec-144 clec-146 clec-147 clec-149 clec-150 clec-151 clec-159 clec-160 clec-162 clec-163 clec-165 clec-166 clec-168 clec-178 clec-181 clec-184 clec-186 clec-189 clec-19 clec-194 clec-196 clec-197 clec-198 clec-199 clec-2
clec-202 clec-205 clec-206 clec-209 clec-21 clec-210 clec-212 clec-213 clec-214 clec-215 clec-216 clec-218 clec-22 clec-229 clec-233 clec-238 clec-239 clec-240 clec-241 clec-242 clec-243 clec-244 clec-245 clec-246 clec-250
clec-252 clec-254 clec-259 clec-26 clec-263 clec-266 clec-27 clec-28 clec-31 clec-33 clec-34 clec-35 clec-36 clec-37 clec-38 clec-40 clec-41 clec-42 clec-43 clec-47 clec-51 clec-53 clec-60 clec-66 clec-77
clec-83 clec-97 clh-1 clh-3 clh-5 clh-6 clhm-1 clic-1 clik-1 clip-1 clk-1 cln-3.1 clp-7 clp-8 clp-9 clr-1 cmk-1 cnc-11 cnc-4 cnc-6 cng-2 cnnm-2 cnnm-3 cnnm-5 cnp-3
cnt-1 cnx-1 coel-1 cof-2 cogc-2 coh-3 col-10 col-101 col-104 col-105 col-113 col-114 col-116 col-118 col-12 col-13 col-130 col-132 col-14 col-140 col-145 col-146 col-147 col-153 col-157
col-159 col-160 col-162 col-163 col-164 col-169 col-17 col-171 col-174 col-176 col-177 col-181 col-182 col-183 col-184 col-33 col-34 col-37 col-38 col-39 col-43 col-49 col-50 col-51 col-53
col-58 col-61 col-62 col-63 col-64 col-69 col-7 col-76 col-78 col-79 col-8 col-81 col-83 col-84 col-86 col-87 col-9 col-91 col-93 col-97 comp-1 comt-2 copa-1 copd-1 copz-1
coq-3 coq-4 coq-5 coq-8 cosa-1 cox-14 cox-15 cox-18 cox-4 cox-5A cox-5B cpb-1 cpb-3 cpg-22 cpg-3 cpg-8 cpg-9 cpi-1 cpn-1 cpn-2 cpna-2 cpna-3 cpr-5 cpsf-2 cpsf-3
cpt-1 cpt-2 cpt-5 cpx-1 cpx-2 cpz-1 cra-1 crb-1 crn-7 cror-1 cror-2 crt-1 csa-1 csb-1 csc-1 csk-1 csnk-1 csp-1 ctbp-1 ctdh-1 ctg-2 cth-2 ctr-9 ctsa-1.2 ctsa-4.2
cul-4 cul-6 cup-15 cup-16 cut-1 cuti-1 cutl-1 cutl-11 cutl-12 cutl-22 cutl-24 cutl-26 cutl-27 cutl-3 cutl-4 cutl-5 cutl-6 cutl-8 cutl-9 cwp-2 cwp-3 cya-1 cyk-1 cyn-10 cyn-11
cyn-13 cyn-15 cyn-4 cyn-6 cyn-8 cyp-13A10 cyp-13A11 cyp-13A3 cyp-13A5 cyp-13B2 cyp-14A1 cyp-14A5 cyp-25A1 cyp-25A3 cyp-29A3 cyp-33A1 cyp-33C11 cyp-33C2 cyp-33C4 cyp-33C8 cyp-34A6 cyp-34A8 cyp-34A9 cyp-35B1 cyp-35B3
cyp-35D1 cyp-36A1 cyp-43A1 cysl-4 cyts-1 cyy-1 D1005.4 D1005.6 D1007.10 D1007.15 D1007.3 D1007.4 D1007.8 D1014.2 D1025.10 D1025.11 D1044.4 D1046.4 D1054.1 D1054.18 D1054.5 D1054.8 D1079.1 D1081.5 D1086.1
D1086.11 D1086.2 D1086.3 D1086.7 D1086.8 D2005.3 D2005.7 D2007.1 D2021.4 D2023.1 D2045.7 D2062.13 D2062.4 D2096.10 D2096.12 D2096.13 D2096.5 D2096.7 dab-1 daf-10 daf-14 daf-18 daf-2 daf-36 daf-38
daf-41 daf-42 daf-9 dao-3 dao-6 dap-1 dars-1 dat-1 daz-1 dbd-11 dbd-12 dbd-14 dbd-17 dbd-20 dbd-4 dbr-1 dcaf-13 dcn-1 dcp-66 dct-13 dct-15 dct-16 dct-18 dct-5 dct-6
dct-7 dct-9 ddl-1 ddo-2 ddp-1 ddr-2 ddx-10 ddx-17 ddx-19 ddx-23 ddx-27 decr-1.3 deg-1 degt-1 del-1 del-10 del-2 del-4 del-8 del-9 delm-1 dep-1 depd-5 dex-1 dgat-2
dgk-1 dgn-1 dgn-2 dhc-1 dhc-3 dhcr-7 dhhc-12 dhhc-2 dhhc-4 dhhc-6 dhp-1 dhps-1 dhrs-4 dhs-1 dhs-12 dhs-15 dhs-2 dhs-21 dhs-22 dhs-23 dhs-25 dhs-26 dhs-28 dhs-29 dhs-4
dhs-9 die-1 dif-1 dim-1 dkf-2 dlat-2 dlc-2 dlc-4 dlc-6 dlhd-1 dlk-1 dlst-1 dmd-10 dmd-3 dmd-4 dmd-5 dmd-8 dmd-9 dmsr-1 dmsr-10 dmsr-11 dmsr-12 dmsr-14 dmsr-2 dmsr-5
dmsr-7 dmsr-8 dnbp-1 dnj-1 dnj-10 dnj-17 dnj-19 dnj-21 dnj-22 dnj-24 dnj-25 dnj-27 dnj-29 dock-11 dod-19 dod-23 dolk-1 dop-1 dop-2 dop-5 dos-1 dpf-4 dpf-7 dph-3 dph-5
dpm-1 dpm-3 dpr-1 dpt-1 dpy-14 dpy-2 dpy-20 dpy-22 dpy-23 dpy-3 dpy-30 dpy-31 dpy-5 dpy-6 dpy-9 dpyd-1 drd-5 dre-1 droe-8 drp-1 drr-2 dsbn-1 dscc-1 dsh-1 dsh-2
dsl-1 dsl-2 dsl-4 dsl-6 dsl-7 duo-1 duo-2 duo-3 duox-2 dut-1 dyc-1 dyf-1 dyf-13 dyf-18 dyf-3 dyf-4 dyf-7 dylt-1 dylt-3 dys-1 dzpr-1 E01G6.2 E02A10.3 E02C12.11 E02C12.12
E02D9.1 E02H4.6 E02H4.7 E02H4.8 E02H9.2 E02H9.9 E03H12.5 E03H4.2 E03H4.8 E04A4.3 E04F6.15 eaf-1 eak-3 eakr-1 ears-2 eat-17 eat-18 eat-2 eat-20 eat-4 ebp-1 ebp-2 ech-1.1 ech-1.2 ech-2
ech-9 edc-4 edg-1 EEED8.13 EEED8.15 EEED8.18 eef-1A.1 eef-1A.2 eef-2 eelo-2 efa-6 efl-1 egal-1 egas-2 egas-4 egg-3 egg-5 egg-6 egl-13 egl-2 egl-21 egl-23 egl-26 egl-3 egl-9
egli-1 egrh-2 ehbp-1 eif-1 eif-2A eif-2Bdelta eif-2gamma eif-3.C eif-3.F ekl-1 ekl-5 ekl-6 elac-2 elb-1 elf-1 elmd-1 elo-5 elo-7 elo-8 elof-1 elpc-4 elt-1 elt-3 elt-4 emb-1
emb-4 emc-1 emc-3 emr-1 end-3 eng-1 ent-1 ent-3 ent-5 ent-6 epg-2 epg-9 epic-1 epic-3 epn-1 eps-8 eral-1 ercc-1 erd-2.1 ergi-2 eri-7 erm-1 erp-44.1 erp-44.3 etc-1
etfm-1 etfr-1 ethe-1 eva-1 exc-1 exc-12 exc-14 exc-5 exc-6 exc-7 exl-1 exp-2 eya-1 eyg-1 E_BE45912.2 F01D4.5 F01D5.1 F01D5.5 F01D5.8 F01E11.17 F01G10.4 F01G12.18 F01G12.6 F02A9.7 F02C12.3
F02E11.3 F02E11.4 F02E11.7 F02E8.4 F02E9.1 F02E9.3 F02H6.4 F02H6.6 F02H6.7 F07A11.1 F07A11.4 F07A11.5 F07B7.1 F07B7.13 F07B7.8 F07C3.9 F07C6.2 F07C6.4 F07E5.4 F07E5.7 F07F6.2 F07F6.7 F07G11.2 F07G6.10 F07G6.3
F07H5.7 F08D12.3 F08F1.3 F08F1.4 F08F1.9 F08G2.5 F08H9.2 F09A5.3 F09B12.7 F09B9.4 F09C6.10 F09C6.13 F09C6.15 F09C6.16 F09D12.2 F09E10.1 F09E10.7 F09E5.12 F09E5.3 F09E5.7 F09F9.1 F10A3.11 F10A3.12 F10A3.16 F10A3.17
F10B5.2 F10C1.1 F10D11.4 F10D11.6 F10D2.12 F10D7.3 F10E7.1 F10E7.2 F10E7.3 F10E9.12 F10E9.3 F10E9.4 F10G2.1 F10G2.4 F10G7.6 F10G7.9 F10G8.2 F11A10.6 F11A5.17 F11A6.15 F11C1.4 F11C7.2 F11C7.7 F11D11.4 F11D11.6
F11D5.5 F11D5.7 F11E6.11 F11E6.8 F11E6.9 F12A10.1 F12A10.6 F12A10.9 F12E12.12 F12E12.6 F12F6.17 F13A2.5 F13A7.12 F13A7.7 F13B12.7 F13B6.3 F13B9.2 F13C5.5 F13D11.3 F13D2.1 F13E9.11 F13E9.13 F13E9.16 F13G3.6 F13H10.8
F13H6.4 F13H6.5 F13H8.1 F13H8.11 F13H8.3 F13H8.8 F14B4.1 F14B6.2 F14B6.3 F14B6.4 F14B8.5 F14D2.7 F14D7.14 F14D7.2 F14D7.6 F14E5.2 F14F3.4 F14F9.3 F14F9.4 F14H12.17 F14H3.12 F14H3.14 F14H3.15 F14H3.9 F15A4.2
F15A4.5 F15B9.10 F15B9.11 F15B9.8 F15D4.6 F15E6.4 F15E6.5 F15G9.2 F15G9.5 F15G9.6 F15H10.10 F15H10.7 F15H10.9 F16A11.1 F16B12.5 F16B12.7 F16B3.2 F16B3.3 F16B4.2 F16G10.1 F16G10.2 F16G10.3 F16G10.7 F16G10.8 F16G10.9
F17A2.13 F17A2.4 F17A9.5 F17B5.1 F17B5.4 F17B5.6 F17C11.12 F17C11.4 F17C8.3 F17C8.6 F17E5.2 F17E9.16 F17E9.3 F17E9.4 F17E9.5 F18A1.7 F18A11.5 F18A12.2 F18E2.15 F18E3.10 F18E3.11 F18E9.1 F18G5.5 F18H3.4 F19B10.3
F19B10.4 F19B2.6 F19B2.7 F19C6.3 F19C7.2 F19G12.4 F19G12.8 F20A1.6 F20B6.9 F20D12.7 F20D6.6 F20D6.8 F20E11.5 F20E11.7 F20G2.5 F21A3.11 F21A3.3 F21A3.4 F21A9.2 F21C10.10 F21C10.4 F21D5.3 F21D9.1 F21D9.3 F21E9.6
F21F12.1 F21F3.4 F21F3.6 F21F3.7 F21F8.5 F21G4.1 F21G4.3 F21H12.2 F21H7.3 F22B3.5 F22B3.7 F22B5.5 F22B7.3 F22B7.9 F22B8.3 F22E12.1 F22E5.11 F22E5.12 F22E5.9 F22F1.2 F22F1.3 F22F4.5 F22F7.2 F22G12.4 F22H10.4
F22H10.5 F23A7.5 F23B2.10 F23D12.1 F23D12.3 F23D12.7 F23D12.8 F23F1.2 F23F1.4 F23F12.12 F23H11.4 F23H11.5 F23H12.3 F23H12.5 F25E2.3 F25G6.8 F25H2.12 F25H2.3 F25H2.4 F25H9.2 F26A1.3 F26A1.6 F26A1.7 F26A3.1 F26A3.4
F26A3.5 F26D10.13 F26D11.1 F26D11.4 F26D2.15 F26E4.7 F26F12.4 F26F2.11 F26F2.8 F26F4.12 F26F4.2 F26F4.8 F26G1.10 F26G1.11 F26H9.5 F27B3.6 F27B3.7 F27C1.11 F27C1.3 F27C8.3 F27E5.8 F28A10.1 F28A10.9 F28B1.2 F28B1.3
F28B1.9 F28B12.1 F28C1.1 F28C1.3 F28C10.1 F28C6.5 F28D9.4 F28F5.6 F28F8.7 F28F8.9 F28F9.3 F28G4.3 F28H1.4 F28H1.5 F28H6.8 F28H7.3 F28H7.8 F29A7.8 F29B9.1 F29B9.8 F29C4.4 F29D10.1 F29G6.1 F30A10.14 F30F8.10
F31B12.4 F31B9.2 F31D4.8 F31D5.2 F31E3.12 F31E3.2 F31E9.6 F31F4.17 F32A5.4 F32A7.8 F32B4.5 F32B5.1 F32B5.2 F32B5.3 F32B6.4 F32D1.3 F32D8.12 F32D8.14 F32D8.15 F32D8.2 F32D8.3 F32D8.4 F32D8.5 F32D8.7 F33A8.4
F33D11.1 F33D11.7 F33D4.6 F33E2.4 F33G12.6 F33H12.1 F34D10.4 F34D10.9 F35A5.5 F35A5.8 F35B12.10 F35B3.1 F35C11.2 F35C12.3 F35C5.4 F35C8.5 F35C8.8 F35C8.9 F35D11.4 F35D2.6 F35E2.1 F35E2.2 F35E2.5 F35E8.10 F35E8.13
F35E8.2 F35E8.7 F35E8.9 F35F10.4 F35F10.5 F35F10.6 F35F11.3 F35H10.10 F35H10.6 F35H12.1 F35H12.5 F35H12.7 F35H8.12 F36A2.10 F36A2.11 F36A2.12 F36A2.14 F36A2.2 F36A4.1 F36A4.11 F36A4.2 F36A4.4 F36D1.15 F36D3.16 F36D3.5
F36D4.7 F36F2.7 F36G3.1 F36G3.3 F36G9.3 F36G9.7 F36H12.16 F36H2.5 F36H5.10 F36H5.12 F36H5.13 F36H5.14 F36H9.1 F36H9.2 F36H9.7 F36H9.8 F37B12.3 F37B4.10 F37C4.6 F37D6.3 F37D6.4 F37H8.5 F38A1.11 F38A1.15 F38A1.6
F38A6.4 F38B2.3 F38B6.2 F38B6.4 F38B6.6 F38B6.7 F38B7.10 F38B7.3 F38E1.10 F38E1.3 F38E1.6 F38E11.6 F38E11.9 F38H4.16 F38H4.3 F39B2.3 F39F10.4 F39F10.5 F39H11.1 F39H2.3 F40A3.1 F40C5.1 F40D4.12 F40E3.6 F40F4.7
F40F8.1 F40F8.3 F40F8.5 F40F9.10 F40F9.3 F40G9.15 F40G9.19 F40G9.5 F40G9.6 F40H3.3 F40H3.6 F40H6.5 F41B4.3 F41C3.1 F41C3.7 F41C6.3 F41C6.6 F41C6.7 F41D3.6 F41D3.8 F41D3.9 F41E6.1 F41E6.15 F41E6.5 F41E6.7
F41E7.6 F41E7.9 F41G3.19 F41G3.2 F41G3.21 F41G3.5 F41G4.5 F41H10.12 F41H10.5 F41H8.1 F42A10.5 F42A10.6 F42A10.7 F42A8.1 F42A9.11 F42A9.3 F42A9.7 F42G2.2 F42G4.6 F43C1.7 F43C11.11 F43C11.6 F43C11.7 F43C11.8 F43E12.1
F43E2.1 F43G6.10 F43G6.17 F43G6.4 F43G6.7 F43G9.13 F43H9.3 F44A2.5 F44A6.5 F44D12.19 F44D12.6 F44E2.3 F44E2.4 F44E2.7 F44E2.8 F44E5.2 F44E5.3 F44E7.7 F44G4.1 F45D11.14 F45D11.5 F45D3.1 F45D3.4 F45E1.1 F45E1.2
F45E1.4 F45E10.2 F45E12.6 F45E4.5 F45F2.10 F45G2.8 F46B3.1 F46B3.14 F46B3.15 F46B6.2 F46B6.9 F46C3.6 F46C5.10 F46C5.6 F46C8.8 F46E10.18 F46E10.2 F46F5.14 F46F5.16 F46F5.4 F46F5.5 F46G10.2 F46G11.6 F46H5.2 F47B10.4
F47B10.6 F47B10.9 F47B3.2 F47B3.3 F47B3.7 F47B7.3 F47B8.1 F47B8.14 F47B8.4 F47B8.8 F47C12.7 F47D12.6 F47D12.9 F47E1.1 F47F2.3 F47F6.4 F47G4.5 F47G9.4 F48B9.3 F48B9.8 F48C1.6 F48C1.9 F48F7.6 F48G7.10 F48G7.12
F48G7.13 F48G7.5 F48G7.8 F49A5.10 F49B2.6 F49B2.7 F49C12.11 F49C12.2 F49C12.4 F49C12.6 F49D11.10 F49D11.11 F49D11.4 F49D11.7 F49E10.4 F49E11.2 F49E11.8 F49E12.10 F49E12.8 F49E2.5 F49E8.6 F49F1.11 F49F1.14 F49F1.5 F49F1.8
F49H12.3 F49H12.7 F49H6.5 F52A8.3 F52B11.5 F52C6.13 F52C6.3 F52C6.4 F52E1.14 F52E1.17 F52E10.2 F52E10.3 F52F12.9 F52G3.1 F52G3.5 F52H2.15 F52H2.3 F52H3.6 F53A2.3 F53A3.1 F53A9.3 F53B2.5 F53B2.8 F53B3.3 F53C11.4
F53C3.6 F53C3.7 F53C3.8 F53E10.3 F53E10.5 F53E10.6 F53F1.6 F53F10.8 F53F4.1 F53F4.11 F53F4.18 F53F4.2 F53F8.3 F53F8.5 F53F8.6 F53G12.11 F53G2.8 F53H2.1 F53H2.3 F53H4.3 F53H4.4 F54B11.7 F54B3.1 F54C1.6 F54C8.6
F54C8.7 F54D10.4 F54D11.3 F54D12.11 F54D12.7 F54D5.23 F54D5.3 F54D5.5 F54E2.2 F54E2.4 F54E4.2 F54E4.3 F54E4.4 F54E7.6 F54E7.9 F54F11.1 F54F12.2 F54F2.6 F54F2.7 F54F2.9 F54F7.3 F54F7.8 F54H12.7 F54H12.8 F54H5.2
F54H5.5 F55A11.1 F55A11.6 F55A11.8 F55A3.6 F55A4.3 F55A4.4 F55A4.7 F55B11.2 F55B11.3 F55B11.4 F55B11.7 F55B12.10 F55C12.2 F55C12.4 F55C5.10 F55C7.2 F55C9.15 F55C9.6 F55D1.1 F55D12.2 F55F1.2 F55F10.3 F55F3.4 F55G1.1
F55G1.15 F55G1.6 F55G11.1 F55H12.3 F55H2.5 F55H2.8 F56A11.6 F56A4.12 F56A4.2 F56A8.3 F56C3.1 F56C3.3 F56C3.5 F56C3.7 F56C4.1 F56C4.2 F56C4.4 F56C9.3 F56C9.6 F56D2.8 F56D3.1 F56D5.3 F56D6.12 F56D6.14 F56F11.1
F56F4.3 F56H1.10 F56H1.3 F56H11.6 F56H6.1 F56H6.4 F56H9.2 F57A10.4 F57B1.1 F57B1.8 F57B1.9 F57C12.6 F57C2.5 F57C7.4 F57C9.4 F57C9.6 F57E7.2 F57F4.1 F57G12.1 F57G12.2 F57H12.6 F58A3.4 F58A6.5 F58A6.9 F58B4.6
F58B4.7 F58D12.3 F58D12.5 F58D2.5 F58E1.13 F58E2.3 F58E2.5 F58E6.11 F58E6.13 F58E6.6 F58E6.8 F58F6.6 F58F9.10 F58F9.3 F58F9.6 F58F9.8 F58F9.9 F58G1.7 F58H1.7 F59A1.15 F59A1.16 F59A1.6 F59A2.2 F59A3.10 F59A3.12
F59A3.13 F59A3.7 F59A3.8 F59A6.10 F59A6.11 F59A6.12 F59A6.2 F59A7.2 F59B1.2 F59B1.4 F59B1.6 F59B10.2 F59B10.3 F59B2.12 F59B8.1 F59C6.18 F59D12.2 F59D12.5 F59E11.2 F59E11.7 F59E12.1 F59E12.6 F59E12.8 F59E12.9 F59F3.6
F59F5.3 F59F5.4 F59G1.4 F59H6.14 F59H6.3 faah-1 faah-2 famh-136 far-1 far-3 far-4 far-5 fars-1 fasn-1 fat-1 fat-7 fax-1 faxc-1 fbxa-1 fbxa-10 fbxa-104 fbxa-106 fbxa-107 fbxa-112 fbxa-113
fbxa-118 fbxa-12 fbxa-125 fbxa-13 fbxa-134 fbxa-136 fbxa-138 fbxa-14 fbxa-142 fbxa-145 fbxa-148 fbxa-152 fbxa-158 fbxa-160 fbxa-163 fbxa-170 fbxa-172 fbxa-174 fbxa-178 fbxa-179 fbxa-181 fbxa-182 fbxa-185 fbxa-19 fbxa-194
fbxa-196 fbxa-20 fbxa-209 fbxa-214 fbxa-215 fbxa-219 fbxa-221 fbxa-223 fbxa-224 fbxa-23 fbxa-25 fbxa-3 fbxa-31 fbxa-32 fbxa-35 fbxa-36 fbxa-38 fbxa-39 fbxa-4 fbxa-40 fbxa-41 fbxa-43 fbxa-44 fbxa-45 fbxa-47
fbxa-50 fbxa-56 fbxa-57 fbxa-58 fbxa-65 fbxa-66 fbxa-72 fbxa-73 fbxa-75 fbxa-76 fbxa-77 fbxa-79 fbxa-80 fbxa-84 fbxa-9 fbxa-96 fbxa-99 fbxb-1 fbxb-10 fbxb-102 fbxb-104 fbxb-107 fbxb-11 fbxb-111 fbxb-115
fbxb-119 fbxb-13 fbxb-14 fbxb-19 fbxb-20 fbxb-21 fbxb-24 fbxb-26 fbxb-30 fbxb-31 fbxb-33 fbxb-35 fbxb-37 fbxb-38 fbxb-43 fbxb-46 fbxb-47 fbxb-48 fbxb-5 fbxb-56 fbxb-57 fbxb-61 fbxb-63 fbxb-65 fbxb-68
fbxb-72 fbxb-77 fbxb-78 fbxb-80 fbxb-83 fbxb-84 fbxb-85 fbxb-87 fbxc-1 fbxc-15 fbxc-16 fbxc-18 fbxc-2 fbxc-21 fbxc-22 fbxc-23 fbxc-26 fbxc-28 fbxc-3 fbxc-4 fbxc-42 fbxc-43 fbxc-44 fbxc-45 fbxc-47
fbxc-5 fbxc-51 fbxc-53 fbxc-7 fbxl-1 fbxl-4 fcho-1 fcmt-1 fdgt-1 fdgt-2 fdps-1 fem-1 fem-3 fhod-1 fic-1 fig-1 fip-3 fipr-1 fipr-11 fipr-16 fipr-2 fipr-23 fipr-24 fipr-25 fipr-3
fipr-7 fis-1 fkb-4 fkb-7 fkb-8 fkh-2 fkh-7 fkh-9 flh-2 fln-1 flp-11 flp-12 flp-15 flp-17 flp-20 flp-22 flp-26 flp-27 flp-28 flp-3 flp-32 flp-6 flp-8 fmil-1 fmo-1
fncm-1 fndc-1 fox-1 fozi-1 fpn-1.1 fpn-1.2 frm-5.1 frm-5.2 frpr-1 frpr-10 frpr-11 frpr-12 frpr-14 frpr-15 frpr-21 frpr-4 frpr-5 ftn-1 ftn-2 ftt-2 fubl-1 fubl-2 fubl-3 fut-3 fut-6
gab-1 gadr-1 gadr-2 gadr-6 galt-1 gap-2 gap-3 gar-2 gar-3 gars-1 gbf-1 gcc-1 gck-1 gck-2 gck-3 gck-4 gcp-2.2 gcs-1 gcsh-1 gcy-1 gcy-12 gcy-13 gcy-15 gcy-18 gcy-19
gcy-2 gcy-29 gcy-31 gcy-33 gcy-4 gcy-6 gda-2 gegf-1 gei-18 gem-1 gem-4 ger-1 ges-1 gex-2 gfi-1 gfi-2 gfl-1 gfm-1 gid-7 glam-1 glam-2 glam-3 glb-1 glb-10 glb-11
glb-12 glb-14 glb-16 glb-20 glb-22 glb-26 glb-27 glb-31 glb-34 glb-4 glb-5 glb-7 glc-3 glct-1 glct-2 glct-4 glct-6 gldi-4 gldi-8 gldi-9 gln-3 gln-5 glna-1 glna-2 glo-4
glod-4 glp-1 glr-10 glr-6 glt-4 glt-5 gly-1 gly-10 gly-16 gly-19 gly-2 gly-21 gmap-1 gmn-1 gmps-1 gnrr-2 gnrr-4 gnrr-5 gnrr-7 goa-1 gogo-1 golg-2 golg-4 golg-5 gon-14
gon-4 gop-2 got-1.2 gpa-1 gpa-11 gpa-12 gpa-13 gpa-14 gpa-18 gpa-2 gpa-9 gpaa-1 gpb-2 gpc-2 gpcp-1 gpd-1 gpd-4 gphr-2 gplb-1 gpr-1 gpr-158 gpx-1 gpx-6 gpx-8 grd-15
grd-16 grl-13 grl-17 grl-18 grl-21 grl-22 grl-23 grl-26 grl-30 grl-4 grl-6 grl-8 grp-1 grsp-2 grsp-4 gskl-2 gspd-1 gss-1 gst-1 gst-15 gst-22 gst-24 gst-27 gst-28 gst-3
gst-31 gst-33 gst-34 gst-4 gst-43 gst-6 gst-8 gsto-2 gtf-2E1 gtf-2H1 gtf-2H2C gtf-2H4 gtl-1 gtnt-1 gtnt-10 gtnt-15 gtnt-16 gtnt-22 gtnt-23 gtnt-26 gtnt-35 gtnt-37 gtnt-39 gtnt-46 gtnt-48
gtnt-56 gtnt-58 gtnt-6 gur-4 H01G02.1 H01G02.3 H01M10.2 H02F09.3 H03E18.1 H04D03.2 H04D03.4 H04J21.1 H05O09.3 H06H21.11 H06I04.3 H06I04.6 H09G03.1 H10D12.2 H10D18.1 H10D18.6 H12D21.10 H12D21.11 H12D21.6 H12D21.9 H12I13.5
H12I13.6 H12I19.115 H12I19.8 H14E04.3 H18N23.2 H19J13.2 H20E11.1 H20J04.1 H20J04.7 H23N18.5 H23N18.6 H25K10.1 H25K10.4 H25P19.1 H31B20.1 H31B20.2 H31G24.3 H32K16.2 H34I24.1 H35B03.1 H35B03.2 H35N09.2 H37A05.4 H38K22.4 H38K22.7
H40L08.2 H43I07.1 haao-1 hal-3 haly-1 ham-2 hasp-2 hcp-4 hcp-6 hda-1 hda-10 hda-3 hda-6 hdl-2 hecd-1 hecw-1 heh-1 hel-1 helq-1 her-1 hex-3 hex-4 hex-5 hgap-2 hhat-2
hil-1 hil-2 hil-3 hil-4 hil-5 hil-7 hil-8 him-1 him-10 him-4 him-6 hint-1 hip-1 his-12 his-15 his-19 his-20 his-21 his-22 his-24 his-28 his-29 his-3 his-30 his-33
his-34 his-39 his-4 his-43 his-44 his-47 his-50 his-51 his-52 his-53 his-54 his-57 his-58 his-65 his-66 his-67 his-68 his-7 his-74 his-8 hlb-1 hlh-10 hlh-11 hlh-15 hlh-16
hlh-19 hlh-2 hlh-26 hlh-30 hlh-34 hlh-4 hlh-8 hmg-1.2 hmg-11 hmg-4 hmg-5 hmp-1 hmr-1 hot-1 hot-2 hot-6 hpa-1 hphd-1 hpo-2 hpo-25 hpo-26 hpo-27 hpo-30 hpo-31 hpo-8
hrg-10 hrg-11.2 hrg-11.3 hrg-11.4 hrg-13 hrg-14 hrg-4 hrg-5 hrg-6 hrg-7 hrg-9 hrpa-1 hrpa-2 hrpc-1 hrpr-1 hsb-1 hsp-1 hsp-12.1 hsp-12.6 hsp-16.20 hsp-43 hsp-75 hst-1 hst-3.2 hst-6
htp-3 htrl-1 htt-1 htz-1 hum-6 hxk-1 hxk-2 iars-1 icap-1 icd-2 icln-1 icp-1 idh-2 idpb-1 idpb-2 idpb-3 idpc-7 idpp-11 idpp-13 idpp-14 idpp-5 idpp-7 idpp-8 ifa-3 ifas-1
ifas-2 ifas-3 ifbp-1 ifc-2 ifd-1 ife-1 ife-2 ife-3 ife-4 ifo-1 ifp-1 ift-74 ify-1 igcm-1 iglr-1 iglr-2 iglr-3 ikb-1 ilcr-2 ile-1 ilkp-1 ilys-2 ima-3 imb-1 imb-2
imb-3 immp-1 immp-2 immt-1 immt-2 imp-3 inf-1 ing-3 inos-1 inpp-1 inpp-5K ins-10 ins-13 ins-16 ins-19 ins-21 ins-28 ins-37 ints-1 ints-13 ints-8 inx-10 inx-11 inx-14 inx-15
inx-18 inx-20 inx-5 inx-6 ipla-1 ipla-3 ipla-7 ipmk-1 ire-1 irk-2 irk-3 irld-13 irld-14 irld-16 irld-2 irld-20 irld-23 irld-25 irld-27 irld-31 irld-32 irld-35 irld-40 irld-42 irld-49
irld-51 irld-52 irld-53 irld-59 irld-6 irld-60 irld-66 irx-1 istr-1 isy-1 itm-2 itr-1 itsn-1 itx-1 jac-1 JC8.7 jip-1 K01A11.1 K01A11.3 K01A2.3 K01A6.5 K01B6.4 K01C8.2 K01D12.5 K01F9.2
K02A2.5 K02A6.3 K02B9.3 K02C4.5 K02D10.2 K02D10.3 K02D10.4 K02E10.4 K02E10.5 K02E10.6 K02E11.11 K02E11.3 K02E11.4 K02E11.7 K02E2.6 K02E2.8 K02E7.4 K02E7.6 K02F2.5 K02F3.12 K02F6.1 K02F6.7 K02G10.5 K03A11.6 K03B4.1
K03B4.2 K03B4.8 K03B8.4 K03B8.8 K03C7.3 K03D3.14 K04A8.10 K04A8.2 K04C1.2 K04C2.2 K04C2.3 K04D7.6 K04F1.1 K04F10.1 K04G11.1 K04G2.9 K04H4.5 K04H8.2 K05C4.2 K05C4.9 K05F1.6 K05F1.8 K05F6.4 K06A4.7 K06A5.2
K06B9.2 K06B9.4 K06C4.7 K06H7.2 K06H7.7 K06H7.8 K07A1.1 K07A1.13 K07A1.20 K07A1.5 K07A12.1 K07A12.8 K07B1.4 K07B1.7 K07C11.10 K07C11.7 K07C11.8 K07C5.3 K07E12.2 K07E3.1 K07E3.2 K07E8.6 K07E8.7 K07F5.6 K07F5.7
K07G5.4 K07H8.11 K07H8.7 K07H8.8 K08B4.5 K08B5.2 K08C7.7 K08C9.6 K08D10.13 K08D10.9 K08D12.3 K08D8.3 K08D8.4 K08D8.6 K08D8.7 K08D9.5 K08E4.3 K08E4.7 K08E4.8 K08F11.1 K08F9.1 K08H10.6 K08H2.2 K08H2.5 K08H2.7
K09A9.6 K09C6.3 K09C8.8 K09D9.11 K09D9.12 K09D9.9 K09E3.7 K09E4.4 K09E9.3 K09E9.7 K09F5.1 K09F5.4 K09F6.5 K09F6.9 K09H11.11 K09H11.15 K09H11.6 K10B4.1 K10B4.3 K10C2.6 K10C9.7 K10D11.3 K10D11.6 K10D11.7 K10D2.5
K10D6.4 K10F12.7 K10H10.12 K10H10.4 K10H10.5 K10H10.6 K11D12.12 K11D12.13 K11E4.1 K11E4.6 K11E8.7 K11G12.6 K11G9.5 K11H12.10 K11H12.3 K11H12.4 K11H12.9 K11H3.4 K12B6.11 K12B6.9 K12G11.6 K12H4.3 K12H4.5 K12H6.12 K12H6.7
kal-1 kbp-2 kbp-3 kbp-4 kcmf-1 kcnl-1 kel-10 kel-3 kgb-1 kin-1 kin-19 kin-2 kin-23 kin-26 kin-3 kin-30 kin-32 kin-33 kin-34 kin-4 kin-6 kin-9 klc-2 klf-1 klo-1
klp-10 klp-12 klp-16 klp-18 knl-1 knl-2 kola-1 kola-3 kola-4 kqt-2 kqt-3 kvs-2 kvs-5 kynu-1 lact-3 lact-6 lact-8 lag-2 lam-1 lam-2 larp-1 lars-2 lbp-3 lbp-5 lec-3
